PLPPR4 (Homo sapiens): relations recorded in curated interaction databases

PLPPR4 interacts with DCAKD (BioGRID) [PMID 33961781]; DESI1 (BioGRID) [PMID 33961781]; EIF4A1 (HPRD) [PMID 16169070]; FAM91A1 (BioGRID) [PMID 33961781]; FRA10AC1 (BioGRID/HPRD) [PMID 16169070]; MIB2 (BioGRID) [PMID 33961781]; NDUFAF7 (BioGRID) [PMID 33961781]; NECTIN2 (BioGRID) [PMID 33961781]; NPAP1 (BioGRID) [PMID 33961781]; PLPPR1 (BioGRID) [PMID 33961781]; TRIM67 (BioGRID) [PMID 33378226]; TRIM9 (BioGRID) [PMID 33378226]; ZNRF3 (BioGRID) [PMID 33961781].